larval VUM motor neuron
Drosophila melanogaster, Alliance of Genome Resources curated wild-type expression

Motor neuron that develops from a VUM precursor (midline precursors 4-6) (Crews, 2019). There are three of these cells per segment (Schmid et al., 1999). They are modulatory motor neurons; in A1-7, one VUM motor neuron innervates the dorsal muscles, one innervates the ventral muscles, and one innervates the lateral muscles. These neurons are all octopaminergic and tyraminergic (Stocker et al., 2018).

Identifier: FBbt:00110181
Synonyms: larval vumTDC2 neuron; mVUM; ventral unpaired motorneuron; Vm; VUM motorneuron
Parent terms: is a larval VUM neuron; is a embryonic/larval motor neuron; is a type II motor neuron; is a larval octopaminergic neuron; is a larval tyraminergic neuron; is a larval glutamatergic neuron
Child terms with annotated genes: larval dorsal VUM motor neuron (1); larval ventral VUM motor neuron (1)

Genes expressed here (20):
- dmrt99B (doublesex-Mab related 99B): (embryonic stage 17, RNA in situ) PMID:23010511; (embryonic stage 16, RNA in situ) PMID:23010511
- CCHa1-R (CCHamide-1 receptor): (embryonic stage 17, RNA in situ) PMID:23010511; (embryonic stage 16, RNA in situ) PMID:23010511
- Tbh (Tyramine beta hydroxylase): (embryonic stage 17, RNA in situ) PMID:16631157
- vg (vestigial): (embryonic stage 17, RNA in situ) PMID:23010511; (embryonic stage 16, immunohistochemistry) PMID:18697219; 3 more
- tup (tailup): (embryonic stage 16, in situ reporter) PMID:12417636
- zld (zelda): (embryonic stage 16, RNA in situ) PMID:22537497; (embryonic stage 15, RNA in situ) PMID:22537497
- sNPF-R (short neuropeptide F receptor): (embryonic stage 16, RNA in situ) PMID:23010511; (embryonic stage 17, RNA in situ) PMID:23010511
- fd59A (forkhead domain 59A): (embryonic stage 13, RNA in situ) PMID:16631157
- lov (jim lovell): (embryonic stage 13, RNA in situ) PMID:16631157; (embryonic stage 17, RNA in situ) PMID:16631157
- elav (embryonic lethal abnormal vision): (embryonic stage 17, immunohistochemistry) PMID:16631157; (embryonic stage 13, immunohistochemistry) PMID:16631157
- cas (castor): (embryonic stage 17, immunohistochemistry) PMID:16631157; (embryonic stage 13, immunohistochemistry) PMID:16631157
- zfh1 (Zn finger homeodomain 1): (embryonic stage 13, RNA in situ) PMID:16631157; (embryonic stage 17, RNA in situ) PMID:16631157
- GlcAT-P (Glucuronyltransferase P): (third instar larval stage, in situ reporter) PMID:22132223
- sd (scalloped): (embryonic stage 16, immunohistochemistry) PMID:23389965
- GluRIA (Glutamate receptor IA): (embryonic stage 17, RNA in situ) PMID:16631157
- VGlut (Vesicular glutamate transporter): (embryonic stage 17, RNA in situ) PMID:16631157
- futsch (futsch): (embryonic stage 13, immunohistochemistry) PMID:16631157; (embryonic stage 17, immunohistochemistry) PMID:16631157
- SNF4Agamma (SNF4/AMP-activated protein kinase gamma subunit): (embryonic stage 13, RNA in situ) PMID:16631157; (embryonic stage 17, RNA in situ) PMID:16631157
- Vmat (Vesicular monoamine transporter): (embryonic stage 13, RNA in situ) PMID:16631157; (embryonic stage 17, RNA in situ) PMID:16631157; 1 more
- Vsx1 (Visual system homeobox 1): (embryonic stage 17, in situ reporter) PMID:16631157; (embryonic stage 13, in situ reporter) PMID:16631157

Further genes annotated to more specific terms (1):
exex
